Gene list: UBA2
Species: Homo sapiens
Database: Harmonizome dataset Pathway Commons Protein-Protein Interactions
Description: ubiquitin-like modifier activating enzyme 2. Posttranslational modification of proteins by the addition of the small protein SUMO (see SUMO1; MIM 601912), or sumoylation, regulates protein structure and intracellular localization. SAE1 (MIM 613294) and UBA2 form a heterodimer that functions as a SUMO-activating enzyme for the sumoylation of proteins (Okuma et al., 1999 [PubMed 9920803]).[supplied by OMIM, Mar 2010] (NCBI Entrez Gene Database, 10054)
Link: http://www.ncbi.nlm.nih.gov/gene/10054
Set type: interacting protein
Association: protein-protein associations from low-throughput or high-throughput protein-protein interaction data
Measurement: association by data aggregation

Genes (97):
SHTN1, ZBTB33, TCEAL4, PLOD1, TOM1L2, POLR3D, RANGAP1, SSRP1, PAX3, P4HB, SUMO1, SULT1A1, LBR, IKBKE, CHMP5, TRIP6, HNRNPUL2, BAG3, SLC3A2, CBS, SIN3A, UNK, TTC9C, RABGGTA, ETV4,
TLE3, CTSC, SERBP1, CLNS1A, RNF4, SAE1, TAF1, PCBD1, IRF2BPL, RNF168, YAP1, MCM4, INTS12, USP34, PKM, E2F1, NAP1L1, UBE2B, IREB2, HLA-B, TSR1, UBE2I, NEDD8, TRAF6, ARIH1,
EGFR, SUMO2, SSB, PLAA, SRSF2, MCC, DHX15, CALU, RANBP2, CHAMP1, NPLOC4, UBC, RAD23B, RPS15A, NRF1, CTPS1, THADA, KIFC1, BRIX1, ECPAS, UBQLN2, CWC22, PDE12, SUMO3, SNCG,
BEND3, PARK7, SP100, ZC3H11A, SEPHS2, PLIN3, PRPF6, SRXN1, SRP14, ATP6V1B2, TACC3, RNF169, STMN2, MYL1, PWP2, MTHFD1, AHCYL1, EHD4, ZNHIT6, GATAD2B, PDLIM5, ZFYVE19
